Organism: Homo sapiens
Source: ChEA3 tissue library, osteoblast
Content: genes co-expressed with the factor in samples of this tissue

Co-expressed genes (300):
ADGRG2, ZNF829, PARP11, ZBTB8A, PITPNM3, PRXL2C, CA5B, BLOC1S6, CYB5R4, PHF14, TPTEP1, CCDC91, NUBPL, SNX2, SGK3, MTPAP, ZNF19, SLC24A1, AGO2, MCUR1, PPARGC1B, APC, ZNF283, KIF3B, UNC13C,
INO80C, SYNJ2BP, CECR7, USP8, LYRM2, AFG1L, UEVLD, RHD, ZNF562, AGO1, ITK, EPPIN, ZNF611, ZNF788P, ZNF791, CFTR, RNF168, ZNF268, CCDC30, CDKL5, ZNF850, PURA, TPH2, RHOXF2, SMAD2,
UBE2D4, RP11-169L17.3, BDP1, GCNT3, LDHAL6CP, MYLK3, TVP23A, FAM47E, NBPF10, CC2D2B, ADGRF1, RP11-12A20.7, PCBD2, RMDN1, LYRM7, HTN3, TCEANC, ST8SIA1, ZNF383, SANBR, ZNF835, FAM178B, SUGT1, DNAJC21, TMC2,
TOGARAM2, FCRL3, IGSF6, ZNF480, ZNF766, FAM228B, ZNF382, NEGR1, DNAL1, SLC9B1, KYNU, CYP1A2, PPP5D1P, EIF3A, RNF20, ZC3H13, FAM204A, CAPS2, SLC14A2, POTEC, VIRMA, NBPF14, GRIN2B, PTPN11, ZNF844,
HCAR1, PTPN7, IGFL4, NWD1, AL023806.1, OLA1P3, KLRD1, NOPCHAP1, TRPM3, SLFN12L, DUX4L35, ZNF506, ABRAXAS1, ALOX12P2, RPAP2, ATP9B, PRDM7, RSU1P2, CFAP221, HNRNPA1P54, LST1, LRMDA, NCMAP, ZFP82, KB-1980E6.2,
DCDC1, ZNF431, REDIC1, NLRC3, CCDC122, ZNF670-ZNF695, KIR3DX1, NCKAP1L, CTD-2311M21.2, LCLAT1, CASP16P, RYR2, MTO1, CFAP107, FRK, ELMO1, C4BPB, IYD, RDH16, SLC6A2, UNC80, RP11-823P9.3, GAB2, HLA-DQA1, FCN1,
AKR1B15, TEX9, ZNF26, APOH, SLCO5A1, PTCHD1, RBM47, SPINK9, RP1-76C18.1, ESRRG, MAP3K13, TMEM65, CYP4F11, GADL1, MTIF2, SCLT1, BCL2L14, POC1B, WDPCP, ZRANB3, SSTR2, ZNF675, ZNF347, ZC3H11D, GALR1,
ETFBKMT, GRHL2, WBP1LP6, QTMAN, LIN28A, RP11-536C10.3, ITGAX, REL, MTRFR, CCNB3P1, RAB22A, FAM135B, SOCS4, KIAA2012, ZNF765, ZNF273, VWA5B1, METTL8, FAM181B, MYO1G, PGBD4, AC073657.1, NBPF19, CHP1, UGT1A1,
IGIP, PNLIPRP1, KCNV1, FBXO15, ATP10B, C8orf34, ANXA13, AL365202.1, ZNF429, ZNF780A, RP11-486A14.1, ABHD12B, KTN1, RP11-526A4.1, IBA57, CHRNA7, FAM241A, IGHVII-20-3, ACSM2A, INSL6, IQCF3, ZNF519, PIK3C2G, RP11-124L9.2, KLB,
OR52B6, ACAT1, ATXN3, RP5-1000K24.2, ZNF426, FGF13, WDR31, C12orf60, CNTLN, NOS1, SCIMP, SRARP, CXCR3, RP11-719K4.7, ZNF639, RP11-307A17.2, NPAP1, A2ML1, MTURN, HELB, ZNF430, AGBL1, ZNF891, PDE6A, LRRC57,
SULT1C5P, TAC4, STK33, MOGAT3, RP11-12A20.6, AMD1P4, CEP112, ANKS4B, DPY19L2P2, MIPOL1, HNF4A, E2F3P2, FYB2, KCNB1, ZNF483, AL596220.1, LINC02898, ZBTB8B, HMGN2P46, CTCFL, YBX1P7, RP11-749H20.3, HDDC2, NAPG, SLC28A2,
MUC5B, RP11-720N19.1, STK31, MPV17L, TMPRSS4, ADGRD2, TMEM212, RP11-188P8.3, DNAH2, PKP4, C5AR2, NIBAN3, EYS, ALG14, SYP, SLC6A20, CDKL3, LACC1, NUGGC, LRRC58, CR1, PCDHB1, CHMP3, RP11-153I24.5, AL645728.1

Transcription factor: ZEB2 (zinc finger E-box binding homeobox 2)
